Erf (Ets2 repressor factor)
Mus musculus, DoRothEA, low-confidence levels D and E

Confidence scale: A (highest, curated) to E (lowest, predicted from motifs or co-expression)

Confidence E, negative mode of regulation (637):
0610030E20Rik, 1700123O20Rik, 4930453N24Rik, 9430015G10Rik, Aadat, Abcb7, Abhd17a, Abl1, Acaa1a, Acaa1b, Acot8, Acox3, Actn4, Adprs, Agrn, Ahdc1, Ajap1, Akap12, Akap8l, Akt1s1, Alkbh3, Ankrd42, Antkmt, Ap1b1, Ap1m1,
Ap2s1, Apom, Appl2, Arfip1, Arhgap23, Arid4a, Arid5a, Arl5b, Arl8a, Asb6, Asic4, Atg2a, Atg4c, Atic, Atn1, Atp13a1, Atp6v1d, Atpsckmt, AU015836, Aurkaip1, Avpr2, Azi2, Bag6, Bcam, Bcl11a,
Bcl3, Begain, Bfar, Brcc3, Brd4, Brf2, Brsk1, Btbd19, Btg3, Bud31, C1qtnf12, C2cd3, C87436, Camkmt, Cap1, Card19, Caskin2, Cbarp, Ccdc174, Ccdc9, Ccnl1, Ccp110, Ccr10, Cct5, Cd7,
Cd9, Cdc37l1, Cdc42ep1, Cdc42ep5, Cdc45, Cdh4, Cdk13, Cdk9, Cep20, Cep95, Cfap45, Cfap57, Cggbp1, Chchd2l2, Chchd4, Chd1, Chmp1a, Chuk, Cib1, Cic, Cks1b, Clasrp, Clcf1, Clk2, Clpb,
Cnot12, Cntrob, Cog3, Cog4, Commd8, Coro7, Cpeb4, Cpsf3, Cpsf4, Crip1, Crip2, Crtc2, Cry2, Csnk1a1, Csnk1d, Csnk1e, Csnk1g2, Csrnp1, Ctdnep1, Cttn, Cul4b, Cyb561, Cyren, D030056L22Rik, Dapk3,
Daxx, Dbr1, Dbx2, Dclre1a, Dcun1d3, Ddah2, Ddit3, Ddost, Ddx1, Ddx24, Ddx39b, Ddx5, Depdc1b, Dhfr, Dhrs7c, Diablo, Dlgap4, Dll1, Dlst, Dmap1, Dnaaf5, Dnah7a, Dnah7b, Dnah7c, Dnajc7,
Dock6, Dot1l, Dpp8, Drd4, Dusp7, Dusp8, Dvl3, Ebna1bp2, Edrf1, Eeig1, Eif2a, Eif3g, Eif3j1, Eif3j2, Eif4a1, Eif4a2, Eif4e2, Eif5a, Elavl1, Elf4, Ell, Elp5, Emd, Eme1, Epha2,
Eprs1, Eri2, Ets2, Eva1c, Evc2, Exosc4, Eya3, Fam131a, Fam219a, Fam32a, Fam53c, Fancf, Fbf1, Fbrsl1, Fbxl12, Fbxl6, Fbxo28, Fbxw2, Fes, Fmr1, Fra10ac1, Fstl3, Fus, Fzr1, Gabrb3,
Gatad1, Gdi2, Gnai2, Gnl1, Gnptg, Gpaa1, Gpatch2l, Gpsm1, Gramd2b, Grsf1, Gtpbp1, Guk1, Hadha, Haus7, Hdac7, Hdgfl1, Helz2, Hfm1, Hmces, Hmgb1, Hnrnpa0, Hnrnpd, Hnrnpl, Hps5, Hsf1,
Hyal5, Iapp, Iars2, Idi1, Iffo2, Igsf8, Inafm1, Ing1, Ino80b, Irgq, Isy1, Itgb1bp1, Jmjd6, Jsrp1, Junb, Jund, Katna1, Kdm6b, Khdrbs1, Kifc1, Kifc5b, Klf16, Kmt5a, Kmt5c, Krt77,
L1cam, Larp6, Lcat, Ldah, Lefty1, Lefty2, Lemd3, Leng8, Letm2, Llph, Lmbr1l, Lmna, Lrch4, Lrrc49, Ly6g6c, Lypla1, Lyrm1, Lyrm2, Lyset, Lzts2, Mafk, Maged1, Man2c1, Map3k11, Map3k14,
Map3k7, Mapk7, Mapk8ip3, Mapk9, Mark4, Mat2a, Mbd1, Mbtps2, Mcm3ap, Mcrs1, Mdh2, Mecp2, Med15, Med18, Med8, Mef2d, Meis3, Metrnl, Mettl21a, Mettl23, Mettl3, Mex3d, Mib2, Midn, Mief1,
Mindy3, Mkks, Mlec, Mmadhc, Mnt, Mon1b, Mpp2, Mpzl3, Mrm2, Mrpl13, Mrpl19, Mrpl27, Mrpl3, Mrpl30, Mrps27, Mta1, Mtbp, Mthfr, Mtmr4, Mtres1, Mxd3, Mxra8, Mzb1, Naa40, Nab2,
Naf1, Ncan, Nckap5l, Ncoa4, Ndel1, Ndor1, Ndufa13, Ndufaf1, Ndufb3, Nectin2, Nek8, Nf1, Nfatc1, Nfkb2, Nfkbid, Ngrn, Nif3l1, Ninj1, Nip7, Nipbl, Nkiras2, Nlgn3, Nln, Nop10, Nosip,
Notch1, Nr4a1, Nsmce1, Nsun2, Nsun3, Nsun5, Nthl1, Ntmt1, Nudt1, Nudt12, Numbl, Nup54, Nutm1, Nxn, Nxt2, Odad3, Odad4, Ogfod2, Ogfr, Ogg1, Otud5, Otud6a, Otx2, Pafah1b2, Palm,
Patl1, Pbx2, Pcbp4, Pcgf1, Pcgf2, Pcif1, Pcmt1, Pdap1, Pdcd10, Pdlim4, Pdlim7, Per1, Per2, Pex11a, Pex39, Pfkl, Phf1, Phf13, Phldb3, Pih1d1, Pim3, Pip4p1, Pip5k1a, Plekhg2, Plekhh3,
Plekhm3, Plekho2, Plk3, Plod3, Pls3, Plxnb2, Pml, Pnkp, Pofut2, Polr2c, Ppil1, Ppme1, Ppp1r12c, Ppp1r35, Ppp1r9a, Ppp1r9b, Prdx3, Prdx5, Prep, Prepl, Prkcsh, Prkd2, Prl, Prpf19, Prr14,
Prrg2, Prrt1, Prss51, Psmc2, Ptbp1, Ptk2b, Ptrh2, Pycr2, Pym1, Pyroxd1, Rab11b, Rab43, Rai1, Ralgds, Rap2c, Rara, Rassf1, Rbak, Rbm38, Rbm8a, Rbm8a2, Rec8, Rela, Relt, Rexo1,
Rexo5, Rfc4, Rhbdf1, Rhot2, Rin3, Ripor1, Rnf122, Rnf126, Rnf167, Rnf20, Rnf25, Rpl19, Samd4b, Sbno2, Scaf4, Scarf2, Scoc, Sdhd, Sec24c, Sema3b, Sema4c, Sema7a, Septin9, Sertad3, Sf1,
Sf3a2, Sf3b3, Sh3gl1, Sin3b, Siva1, Ski, Skor1, Slc12a4, Slc12a7, Slc18b1, Slc20a1, Slc22a17, Slc25a11, Slc25a24, Slc26a11, Slc33a2, Slc35e2, Slc35h1, Smim26, Smurf1, Sox8, Spaca6, Spag4, Spam1, Spata2l,
Spata33, Spg11, Spindoc, Sptlc2, Srbd1, Srebf1, Srf, Sting1, Stk11, Stk36, Stmn3, Strn4, Stx4a, Sub1, Suclg2, Sult2b1, Szrd1, Szt2, Tacc2, Taf13, Taf1c, Tamalin, Tasp1, Tbc1d10a, Tbc1d25,
Tbcc, Tcf25, Tcf7, Tead3, Tefm, Tent2, Tent4a, Tesk1, Tfcp2, Tfeb, Tfg, Tgif2, Thap1, Thoc5, Tigd4, Timm29, Timm8b, Timmdc1, Tmem134, Tmem167, Tmem203, Tmem256, Tmem259, Tmem63c, Tnfrsf12a,
Tnrc18, Tnrc6a, Tomm20, Tomm40, Tpx2, Traf4, Trappc1, Trim35, Trim60, Trip6, Trmt44, Tsc2, Tspan31, Tsr3, Tssc4, Tssk6, Ttc1, Ttc23l, Ttpal, Ttyh2, Ttyh3, Tubgcp4, Txndc9, U2af1, U2surp,
Ubac1, Ube2f, Ublcp1, Ufd1, Uggt2, Usp11, Usp2, Usp30, Usp36, Usp42, Uspl1, Utrn, Vasn, Vezf1, Virma, Vma21, Vmp1, Vps26b, Vps37b, Vps53, Vta1, Wbp2, Wdr1, Wdr26, Wdr35,
Wdr37, Wdr5b, Wdr91, Whrn, Wrap53, Xrcc4, Ybey, Yipf2, Yjefn3, Zbtb11, Zbtb21, Zc3h12a, Zdhhc5, Zfhx3, Zfp110, Zfp12, Zfp3, Zfp316, Zfp369, Zfp36l1, Zfp397, Zfp516, Zfp59, Zfp60, Zfp607a,
Zfp607b, Zfp626, Zfp653, Zfp850, Zfy1, Zfy2, Zik1, Znfx1, Znhit2, Zscan29, Zswim3, Zswim9
